Organism: Homo sapiens
Source: DGIdb

Targets (6):
- CD247 (CD247 molecule): TdgClinicalTrial
- CD3D (CD3 delta subunit of T-cell receptor complex): inhibitor; ChEMBL, TdgClinicalTrial
- CD3E (CD3 epsilon subunit of T-cell receptor complex): antibody, inhibitor; ChEMBL, GuideToPharmacology, TEND, TTD, TdgClinicalTrial
- CD3G (CD3 gamma subunit of T-cell receptor complex): inhibitor; ChEMBL, TdgClinicalTrial
- CD40LG (CD40 ligand): NCI
- FCGR3A (Fc gamma receptor IIIa): NCI

Compound: MUROMONAB-CD3
